Organism: Caenorhabditis elegans
Source: Alliance of Genome Resources curated wild-type expression

Genes expressed here (1):
- unc-45 (UNC-45/Cro1/She4 central domain-containing protein): (Nematoda Life Stage, in situ reporter) PMID:10648570

Structure: posterior inner longitudinal muscle left
Posterior inner longitudinal male muscle
Identifier: WBbt:0003789
Parent terms: is a inner longitudinal muscle
